Organism: Mus musculus
Source: Gene Ontology annotations
Aspect: molecular function
Evidence codes: IEA electronic annotation; ISO sequence orthology

Genes annotated directly (1):
- Cyp1a1 (cytochrome P450, family 1, subfamily a, polypeptide 1): enables, ISO; IEA

GO term: flavonoid 3'-monooxygenase activity
Catalysis of the reaction: a flavonoid + NADPH + H+ + O2 = 3'-hydroxyflavonoid + NADP+ + H2O.
Identifier: GO:0016711
Parent terms: is a oxidoreductase activity, acting on paired donors, with incorporation or reduction of molecular oxygen, reduced flavin or flavoprotein as one donor, and incorporation of one atom of oxygen
